Organism: Homo sapiens
Source: Human Reference Atlas ASCT+B tables
Organ: bone marrow

Gene markers (7):
- CLIC3 (CLIC family member 3)
- CST7 (cystatin F)
- GZMK (granzyme K)
- KLRB1 (killer cell lectin like receptor B1)
- NCAM1 (neural cell adhesion molecule 1)
- TRDC (T cell receptor delta constant)
- XCL1 (X-C motif chemokine ligand 1)

Protein markers (6):
CD3- CD57+/- CD20- CD56+ CD16+ CD19-

Cell type: CD56 bright Natural Killer, bone marrow
Located in: Bone marrow
